# phosphatidylinositol monophosphate phosphatase activity

Organism: Rattus norvegicus
Source: Gene Ontology annotations
Aspect: molecular function
Evidence codes: IDA direct assay

Catalysis of the reaction: phosphatidyl-1D-myo-inositol monophosphate + H2O = phosphatidylinositol + phosphate.

Genes annotated directly (1):
- Synj2 (synaptojanin 2): enables, IDA PMID:11498538

Further genes annotated to more specific terms (13):
- Fig4 (FIG4 phosphoinositide 5-phosphatase)
- Mtm1 (myotubularin 1)
- Mtmr1 (myotubularin related protein 1)
- Mtmr14 (myotubularin related protein 14)
- Mtmr2 (myotubularin related protein 2)
- Mtmr3 (myotubularin related protein 3)
- Mtmr4 (myotubularin related protein 4)
- Mtmr6 (myotubularin related protein 6)
- Mtmr7 (myotubularin related protein 7)
- Pten (phosphatase and tensin homolog)
- Ptpmt1 (protein tyrosine phosphatase, mitochondrial 1)
- Sacm1l (SAC1 like phosphatidylinositide phosphatase)
- Synj1 (synaptojanin 1)

Identifier: GO:0052744
Parent terms: is a phosphatidylinositol phosphate phosphatase activity
Child terms with annotated genes: phosphatidylinositol-3-phosphate phosphatase activity (13); phosphatidylinositol-4-phosphate phosphatase activity (4); phosphatidylinositol-5-phosphate phosphatase activity (2)
